Organism: Macaca mulatta
Source: Gene Ontology annotations
Aspect: biological process
Evidence codes: IEA electronic annotation

Genes annotated directly: involved in, IEA (11):
KAT5, SOCS1, TGFB1, DUSP10, VSIR, IL4I1, BCL6, AMBRA1, FOXP3, CD46, FOXO3

Further genes annotated to more specific terms (2):
MAMU-DRA, KLHL25

GO term: positive regulation of regulatory T cell differentiation
Any process that activates or increases the frequency, rate or extent of differentiation of regulatory T cells.
Identifier: GO:0045591
Synonyms: positive regulation of regulatory T lymphocyte differentiation; positive regulation of regulatory T-cell differentiation; positive regulation of regulatory T-lymphocyte differentiation; positive regulation of suppressor T cell differentiation; positive regulation of suppressor T-cell differentiation; up regulation of regulatory T cell differentiation
Parent terms: is a positive regulation of T cell differentiation; is a regulation of regulatory T cell differentiation
Regulates: positively regulates regulatory T cell differentiation
Child terms with annotated genes: positive regulation of CD4-positive, CD25-positive, alpha-beta regulatory T cell differentiation (2)
